GO term: calcium-dependent protein serine/threonine phosphatase regulator activity
Species: Nakaseomyces glabratus CBS 138
Database: Gene Ontology annotations
Description: Binds to and modulates of the activity of the enzyme calcium-dependent protein serine/threonine phosphatase.
Identifier: GO:0008597
Parent terms: is a protein phosphatase regulator activity
Aspect: molecular function
Evidence codes: IEA electronic annotation

Genes annotated directly (1):
- CNB1 (calcineurin regulatory subunit B): enables, IEA
